Organism: Mus musculus
Source: Gene Ontology annotations
Aspect: molecular function
Evidence codes: IBA biological aspect of ancestor; IDA direct assay; IEA electronic annotation; IMP mutant phenotype; ISO sequence orthology; ISS sequence or structural similarity

Genes annotated directly (2):
- Xylt1: enables, IDA PMID:19389916; IDA PMID:24161523; IMP (part of glycosaminoglycan biosynthetic process; occurs in Golgi apparatus) PMID:24161523; IEA; 3 more
- Xylt2: enables, IDA PMID:19389916; IMP PMID:19389916; IEA; ISS; 2 more

GO term: protein xylosyltransferase activity
Catalysis of the transfer of a beta-D-xylosyl residue from UDP-D-xylose to the serine hydroxyl group of an acceptor protein substrate.
Identifier: GO:0030158
Synonyms: peptide O-xylosyltransferase activity
Parent terms: is a UDP-xylosyltransferase activity; is a catalytic activity, acting on a protein
